mitotic sister chromatid separation
Bos taurus, Gene Ontology annotations

The process in which sister chromatids are physically detached from each other during mitosis.

Identifier: GO:0051306
Synonyms: mitotic sister chromatid resolution; sister chromatid separation during mitosis
Parent terms: is a chromosome separation; is a mitotic cell cycle process; part of mitotic sister chromatid segregation
Aspect: biological process
Evidence codes: IBA biological aspect of ancestor; IEA electronic annotation; ISS sequence or structural similarity

Genes annotated directly (4):
- A0ACM8Q8X2: involved in, IEA
- DIS3L2 (DIS3 like 3'-5' exoribonuclease 2): involved in, IEA
- NCAPH2 (non-SMC condensin II complex subunit H2): involved in, IBA
- TEX14 (testis expressed 14, intercellular bridge forming factor): involved in, IEA; ISS; IBA
